iodotyrosine deiodinase activity
Macaca mulatta, Gene Ontology annotations

Catalyzes the reaction: 2 iodide + L-tyrosine + 2 NADP+ = 3,5-diiodo-L-tyrosine + H+ + 2 NADPH. Note that this activity has only been demonstrated in the direction of 3-deiodination. 3-bromo-L-tyrosine and 3-chloro-L-tyrosine can also be used as substrates.

Identifier: GO:0140616
Parent terms: is a oxidoreductase activity, acting on X-H and Y-H to form an X-Y bond
Aspect: molecular function
Evidence codes: IEA electronic annotation

Genes annotated directly (1):
- IYD (iodotyrosine deiodinase): enables, IEA
